GO term: cyclin-dependent protein serine/threonine kinase activity
Species: Arabidopsis thaliana
Database: Gene Ontology annotations
Description: Cyclin-dependent catalysis of the reactions: ATP + protein serine = ADP + protein serine phosphate, and ATP + protein threonine = ADP + protein threonine phosphate.
Identifier: GO:0004693
Synonyms: CDK activity; CDK, catalytic subunit activity; cyclin-dependent protein kinase, intrinsic catalyst activity
Parent terms: is a protein serine/threonine kinase activity; is a cyclin-dependent protein kinase activity
Aspect: molecular function
Evidence codes: IBA biological aspect of ancestor; IDA direct assay; IEA electronic annotation; ISS sequence or structural similarity; TAS traceable author statement

Genes annotated directly (10):
- CAK4 (CDK-activating kinase 4): enables, IEA; IBA
- CDC2 (cell division control 2): enables, IEA; ISS PMID:1937013
- CDKB1;1 (cyclin-dependent kinase B1;1): enables, IEA; ISS PMID:1618302
- CDKB2;1 (cyclin-dependent kinase B2;1): enables, IDA PMID:12857813; IEA
- CDKB2;2 (cyclin-dependent kinase B2;2): enables, TAS PMID:11432958; IEA
- CDKD1;1 (cyclin-dependent kinase D1;1): enables, IEA; IBA
- CDKD1;3 (cyclin-dependent kinase D1;3): enables, IEA; IBA
- CDKE;1 (cyclin-dependent kinase E;1): enables, IDA PMID:40074748; IEA; IBA
- CDT1A (CDT1-like protein A): enables, ISS PMID:15358564
- CDT1B (CDT1-like protein B): enables, ISS PMID:15358564

Genes annotated directly: enables, IEA (9):
- CAK1AT (CDK-activating kinase 1AT)
- AT5G45430 (Protein kinase superfamily protein)
- AT5G63370 (Protein kinase superfamily protein)
- CDKC;1 (cyclin-dependent kinase C;1)
- CDKC2 (cyclin dependent kinase group C2)
- MHK (Protein kinase superfamily protein)
- CDKB1;2 (cyclin-dependent kinase B1;2)
- AT4G19110 (Protein kinase superfamily protein)
- AT1G67580 (Protein kinase superfamily protein)
